# Astrocyte, Brain, Ependymoma

Organism: Homo sapiens
Source: CellMarker 2.0
Tissue: Brain
Condition: Ependymoma

Marker genes (1):
- CD44 (CD44 molecule (IN blood group)): experiment (PMID 34046693)

Cell Ontology: CL:0000127
Papers: Targeting fibroblast growth factor receptors to combat aggressive ependymoma. Acta neuropathologica 2021 (PMID 34046693)
